Gene list: MP_ABNORMAL_OSTEOBLAST_PHYSIOLOGY
Species: Mus musculus
Database: MSigDB 2026.2.Mm, Mammalian Phenotype Ontology
Description: any functional anomaly of a skeletogenic cell that secretes osteoid, is capable of producing mineralized (hydroxyapatite) matrix, is located adjacent to or within osteoid tissue, and arises from the transformation of a preosteoblast cell
Exact source: MP:0005006

Members (69):
- Adipoq (adiponectin, C1Q and collagen domain containing)
- Adrb2 (adrenergic receptor, beta 2)
- Akr1a1 (aldo-keto reductase family 1, member A1)
- Alpl (alkaline phosphatase, liver/bone/kidney)
- Ank (progressive ankylosis)
- Ano5 (anoctamin 5)
- Ano6 (anoctamin 6)
- Apoe (apolipoprotein E)
- Axin2 (axin 2)
- Calca (calcitonin/calcitonin-related polypeptide, alpha)
- Ccn3 (cellular communication network factor 3)
- Cebpb (CCAAT/enhancer binding protein beta)
- Clec2d (C-type lectin domain family 2, member d)
- Cnmd (chondromodulin)
- Col12a1 (collagen, type XII, alpha 1)
- Col1a1 (collagen, type I, alpha 1)
- Crtap (cartilage associated protein)
- Csf1 (colony stimulating factor 1 (macrophage))
- Cthrc1 (collagen triple helix repeat containing 1)
- Ctsk (cathepsin K)
- Eif2ak3 (eukaryotic translation initiation factor 2 alpha kinase 3)
- Enpp1 (ectonucleotide pyrophosphatase/phosphodiesterase 1)
- Ezh2 (enhancer of zeste 2 polycomb repressive complex 2 subunit)
- Fgfr1 (fibroblast growth factor receptor 1)
- Fgfr2 (fibroblast growth factor receptor 2)
- Fgfr3 (fibroblast growth factor receptor 3)
- Fzd9 (frizzled class receptor 9)
- Gc (vitamin D binding protein)
- Gja1 (gap junction protein, alpha 1)
- Gsk3b (glycogen synthase kinase 3 beta)
- Hivep3 (human immunodeficiency virus type I enhancer binding protein 3)
- Htr1b (5-hydroxytryptamine (serotonin) receptor 1B)
- Ifitm5 (interferon induced transmembrane protein 5)
- Il6st (interleukin 6 signal transducer)
- Irs1 (insulin receptor substrate 1)
- Itln1 (intelectin 1 (galactofuranose binding))
- Khdrbs1 (KH domain containing, RNA binding, signal transduction associated 1)
- Kitl (kit ligand)
- Kl (klotho)
- Lrp5 (low density lipoprotein receptor-related protein 5)
- Ly6a (lymphocyte antigen 6 family member A)
- Mgp (matrix Gla protein)
- Mir185 (microRNA 185)
- Mtnr1a (melatonin receptor 1A)
- Naa10 (N(alpha)-acetyltransferase 10, NatA catalytic subunit)
- Nos3 (nitric oxide synthase 3, endothelial cell)
- Notch3 (notch 3)
- Nr3c1 (nuclear receptor subfamily 3, group C, member 1)
- Plekho1 (pleckstrin homology domain containing O1)
- Pth (parathyroid hormone)
- Pth1r (parathyroid hormone 1 receptor)
- Pthlh (parathyroid hormone-like peptide)
- Rin3 (Ras and Rab interactor 3)
- Rps6ka3 (ribosomal protein S6 kinase A3)
- Runx2 (runt related transcription factor 2)
- Runx3 (runt related transcription factor 3)
- Sh3pxd2b (SH3 and PX domains 2B)
- Siglec15 (sialic acid binding Ig-like lectin 15)
- Slc39a13 (solute carrier family 39 (metal ion transporter), member 13)
- Smurf1 (SMAD specific E3 ubiquitin protein ligase 1)
- Sost (sclerostin)
- Sostdc1 (sclerostin domain containing 1)
- Spp1 (secreted phosphoprotein 1)
- Sqstm1 (sequestosome 1)
- Suco (SUN domain containing ossification factor)
- Tmco1 (transmembrane and coiled-coil domains 1)
- Tmem53 (transmembrane protein 53)
- Tnfsf11 (tumor necrosis factor (ligand) superfamily, member 11)
- Tnni2 (troponin I, skeletal, fast 2)
